Set: amyotrophic lateral sclerosis
Species: Homo sapiens
Database: Harmonizome dataset HPO Gene-Disease Associations
Description: A motor neuron disease that is characterized by muscle spasticity, rapidly progressive weakness due to muscle atrophy, difficulty in speaking, swallowing, and breathing. (Human Disease Ontology, DOID_332)
Link: http://compbio.charite.de/hpoweb/showterm?id=HP:0007354
Set type: phenotype
Association: gene-phenotype associations by mapping disease genes to disease phenotypes
Measurement: association by data aggregation

Genes (9):
- C9orf72 (C9orf72-SMCR8 complex subunit)
- MATR3 (matrin 3)
- PFN1 (profilin 1)
- UBQLN2 (ubiquilin 2)
- FIG4 (FIG4 phosphoinositide 5-phosphatase)
- MAPT (microtubule associated protein tau)
- PSEN1 (presenilin 1)
- ALS2 (alsin Rho guanine nucleotide exchange factor ALS2)
- SETX (senataxin)
